delayed onset of mitotic DNA replication initiation from early origin
Schizosaccharomyces pombe, PomBase single-locus phenotype annotations

A cellular process phenotype observed in the vegetative growth phase of the life cycle in which the initiation of nuclear DNA replication begins later than normal at origins that normally fire early.

Identifier: FYPO:0007233
Synonyms: delayed mitotic DNA replication initiation from early origin; delayed onset of DNA replication initiation from early origin during mitotic cell cycle; delayed onset of DNA replication initiation from early origin during vegetative growth; delayed onset of mitotic DNA replication initiation at early origin; delayed onset of mitotic DNA replication initiation from early replication origin
Parent terms: is a delayed onset of mitotic DNA replication initiation

Genes whose perturbation gives this phenotype (1):
- rif1 (telomere length regulator Rif1): rif1delta (deletion, Chromatin immunoprecipitation experiment) PMID:22279046
